Organism: Homo sapiens
Source: Enrichr library COMPARTMENTS Curated 2025
Set type: proteins located in a subcellular compartment
Resource: https://compartments.jensenlab.org/Search

Genes (466):
AANAT, ABCA1, ABCD1, ABL1, ACHE, ACSL3, ACTL9, ACTN4, ADAM10, ADCY10, ADGRB1, AGGF1, AIF1, AKAP6, ALOX12B, ALOX5, AMBRA1, AMFR, ANGEL1, ANKRD13A, ANKRD13B, ANKRD13C, ANKRD13D, ANP32A, ANXA4,
APBA3, APEX1, APLP1, APOD, APP, ARFGEF1, ARHGAP1, ASGR2, ATP2A1, ATP7A, ATP9A, ATP9B, ATRAID, ATXN10, ATXN2, AURKA, AVPR2, AXIN1, AZIN2, BAG5, BANK1, BCAP31, BCL10, BDNF, BICD1,
BNIP2, BRSK2, BUB1B, BUD23, CA4, CALCOCO2, CALR, CAPN2, CAPN6, CAV1, CAV2, CCDC42, CCDC78, CCIN, CCR2, CD34, CDK2AP1, CDK5R1, CDK5RAP2, CDKN3, CENPF, CEP43, CHERP, CHGA, CHODL,
CIB1, CIDEB, CISD2, CKAP4, CLDN19, CLIC1, CLIC4, CLINT1, CLN5, CLU, CMYA5, COBL, COPS3, COPS5, COPS8, CORO1B, CSF1, CSNK1D, CTIF, CTLA4, CTNNB1, CTSB, CUL7, CX3CL1, CX3CR1,
CYB5R4, CYFIP1, CYFIP2, CYLC1, DAAM1, DAOA, DBI, DCTN3, DCUN1D3, DEPDC5, DGAT2, DICER1, DLG1, DMTN, DNAJB2, DNAJB6, DNM1L, DNM3, DOK1, DYNC1I1, ECE1, EGFR, EHD1, EHD2, EHD3,
EHD4, EIF2AK2, EIF4A1, EIF4A2, EIF4E, ENPP3, EPG5, EPHA5, EPN3, ERBB2, EZR, FAF1, FAT1, FBXL5, FBXW8, FIGNL1, FLOT2, FLRT1, FMR1, FSD2, FYN, FZR1, GALNT1, GALNT2, GALNT3,
GALNT6, GBP2, GBP4, GBP5, GDPD1, GDPD3, GGPS1, GNAS, GNB2, GPER1, GSDMA, GTPBP4, HCN4, HCRT, HDAC6, HECTD3, HFE, HHATL, HIF1AN, HIP1R, HMGB2, HMGCLL1, HMOX1, HRAS, HRNR,
HSF1, HSP90AA1, HSP90AB1, HSP90B1, HSPA1A, HSPA1B, HYAL2, INF2, INHBB, INPP5K, ITGB1, ITGB1BP1, ITM2C, JCAD, KCNA3, KCNH2, KCNS1, KCNS2, KIF20B, KIF5B, KIRREL1, KLHL7, LAMB1, LAMP1, LAMP2,
LAMP3, LAPTM5, LCE1D, LGMN, LIMS1, LMNA, LMTK2, LOC102724197, LRAT, LRPPRC, LYN, M6PR, MAD2L1, MAGED4, MAGI2, MAL2, MAP1S, MAP2K2, MAP6, MAP7, MAPK8IP3, MAPRE3, MCM3, MEX3D, MLC1,
MLF1, MLPH, MMD2, MOBP, MOGAT2, MOGAT3, MOSPD1, MSN, MT3, MTDH, MTMR14, MVP, MX1, MYO16, MYO1B, MYO6, MYO9B, MYRIP, NANOS1, NANOS2, NANOS3, NCOA3, NDFIP1, NDFIP2, NDRG1,
NEDD4, NELL1, NF2, NHERF1, NLRC3, NMRAL1, NOCT, NOS1AP, NOX4, NPC1, NTRK2, NUPR1, NXT2, OAS2, OBSL1, OLFM4, OPN1SW, OSBP, OSBP2, OSBPL1A, OSBPL2, OSBPL3, OSBPL6, OSBPL7, P2RX4,
PACSIN1, PAFAH1B1, PARK7, PATJ, PCLAF, PCSK9, PDCD6, PDE2A, PDE4A, PDE4B, PDE4C, PDE4D, PDE7A, PDE7B, PDE8A, PDE8B, PDLIM4, PI4KB, PICK1, PIK3CA, PIK3R1, PINK1, PKHD1, PKN2, PKP1,
PKP4, PLCG2, PLEC, PLN, PLSCR1, POC1B-GALNT4, PPIB, PPP1R16B, PRDX5, PRKCA, PRKCE, PRKCG, PRKN, PRKRA, PROC, PRR7, PSMF1, PTCH1, PTK2B, PTPN22, PTPRM, PTPRR, PUM2, RAB10, RAB14,
RAB15, RAB34, RAB3A, RAB3B, RAB3C, RAB40B, RAB4A, RAB4B, RACK1, RAD51, RAD51C, RANGAP1, RAP1A, RAPGEF2, RASA2, RASEF, RD3, REP15, RNF207, RNF41, RTRAF, S100A13, S100A14, S100A4, S100A6,
S100B, SCEL, SEC16A, SEC31A, SELE, SEPTIN12, SEPTIN14, SEPTIN9, SET, SH3GL2, SHTN1, SIRT2, SLC11A2, SLC17A3, SLC1A3, SLC25A23, SLC2A10, SLC2A4, SLC39A13, SLC39A9, SLC5A1, SLC5A3, SLC6A4, SLC8A3, SLK,
SNAPIN, SNCA, SNF8, SNX5, SORT1, SPAST, SPATA32, SPINK5, SPRR3, SRC, SRCAP, STAT1, STBD1, STC2, STH, STING1, STK26, STMN2, STX10, STX16, STX6, STX7, STX8, SYAP1, SYNJ1,
SYNJ2, SYT6, TAF10, TAF8, TAOK1, TARBP2, TENM1, TESK1, TF, TFRC, TGFA, TGM2, TH, THBS3, TLK2, TLR4, TMEM100, TMEM134, TMEM184A, TMEM192, TNFSF12, TNFSF13B, TNKS2, TOX4, TP53BP2,
TPD52, TPD52L1, TPD52L2, TPPP, TRAF6, TRAPPC2, TRIM13, TRIM68, TRIP10, TRMT112, TSC1, TSC2, TSPAN1, TTBK1, TWF1, TWF2, TYR, UBQLN1, UBR5, USP33, VAMP2, VAMP5, VAMP8, VCP, VPS33A,
VPS33B, VPS4A, VPS52, VPS53, VPS54, VTI1A, VTI1B, WBP2NL, WRNIP1, WWC1, XRCC3, YBX3, YWHAB, ZFYVE1, ZNF35, ZNF675

Gene set: PERINUCLEAR REGION OF CYTOPLASM
